# Smad9 (SMAD family member 9)

Organism: Mus musculus
Source: TFLink, small- and large-scale evidence

Targets (2):
Bmpr1b Id2
